branchiomeric skeletal muscle development
Homo sapiens, Gene Ontology annotations

The process whose specific outcome is the progression of the branchiomeric skeletal muscle over time, from its formation to the mature structure. The branchiomeric muscle is derived from cranial mesoderm and controls facial expression, pharyngeal and laryngeal function, operating the jaw. The muscle begins its development with the differentiation of the muscle cells and ends with the mature muscle. Branchiomeric muscles of mammals correspond to the gill musculature of fish.

Identifier: GO:0014707
Parent terms: is a muscle organ development; is a skeletal muscle tissue development
Aspect: biological process
Evidence codes: IEA electronic annotation; ISS sequence or structural similarity

Genes annotated directly (2):
- TCF21 (transcription factor 21): involved in, ISS; IEA
- MSC (musculin): involved in, IEA
